Organism: Homo sapiens
Source: Enrichr library Rummagene signatures
Set type: gene sets mined from supplementary tables of open-access papers
Resource: https://rummagene.com/

Labelled down (1037):
ZEB2, ENTPD1, ULBP2, ANKRD12, SSX7, USP42, LPGAT1, RAMACL, XKR7, ZNF644, HSPA13, CCNJ, STX2, SSX3, TBC1D7, TM7SF3, SPRED1, LDAH, SEC23A, SLC35G2, RPIA, ANKRD17, SRPRA, DYNLT1, FAM229B,
BMPR2, MAST3, ZMYND8, ANKRD1, SACS, USP8, CTNNB1, APC, CA13, YY1AP1, SENP1, ABCG2, PRKCD, MED15, ANKFY1, GRM7, BTBD7, H2BC13, HMGA2, ATP2A2, PBRM1, XPO1, UTP14A, KIT, RASSF1,
DPY19L1, TTC1, RACGAP1, NF1, NAPG, CD2AP, CCL22, TMED7-TICAM2, CTSC, XRCC1, ERLIN2, CHMP4BP1, DENND6A, DNMT3A, ZNF791, RPL12, DCAF12, IMPDH2, CCND1, SNAI1, KIF5B, RLF, CRIM1, MRFAP1L1, LMAN2,
IFIH1, DMPK, PDCD1, SESN2, PRPF8, POLD1, HSPA1A, AP2B1, CREG1, SLC45A3, FYCO1, INPP5F, TTLL5, CRYBG1, ANAPC13, TRIM2, VPS45, MST1L, HUWE1, AIMP2, CEP192, PABIR3, SLC25A29, HECW1, PHTF2,
DDHD1, ST3GAL5, SMAD4, CNOT4, ZNF217, CDC6, CYTH3, ATP6V1E1, TTC8, LITAF, CCT6B, SURF2, SETD5, FBXO28, HDAC1, PPP1R2, PDCD6IP, TENT4A, PIK3R1, RAPH1, RCAN3, AIMP1, ACYP1, GOLGA7, FKBP1A,
JOSD1, CHD9, MT-CYB, UBE2Q1, ACOT12, CSRNP2, PSIP1, BAZ2A, TBC1D1, TUG1, EML4, DIXDC1, LPCAT2, ABCF2, ATG2B, COA8, NANOG, HSP90AA4P, EREG, CHMP4B, INTS5, HNRNPA1L2, FBN1, LEF1, HAPSTR1,
ELMO2, EFTUD2, GALNT7, KIF2C, ASNSD1, ASXL2, CMTM4, AKR1B10, RCOR1, SOX5, CDC25C, TET2, IRAK1BP1, EDC3, RPSA2, MMP14, GPD1L, SMURF1, AHNAK2, TEX15, PPIG, LAMC1, SLC4A7, CCNA2, MTR,
SNRPA1, BMP1, EXO1, SEC24A, ITGA11, ARL5B, KAT2B, HDHD2, MMP24, ACSL1, ARHGAP32, SRPK1, RHOV, TRAPPC14, CBX2, MORF4L1, IFNG, PSMD12, CHEK1, FJX1, DCBLD2, FOXN3, CPOX, CCNE1, DNAJC5,
HIPK2, SEMA3C, PPP1R15B, LIN7C, OSGEPL1, CALU, AREG, RRAGD, SORT1, MRPL19, GSK3B, SCRIB, CASP9, PPP6C, STX16, PLA2G2D, CAMSAP1, CAB39, CA8, IER5, SLC35D1, DHX38, KMT5B, JCAD, CAV1,
POLR3E, DUT, LHFPL2, EIF3E, GSKIP, PRKAA1, TGFBR3, HPF1, INPP5A, SVIP, RHOT1, UCHL1, PABIR2, HIF1A, RAET1E, TAF13, AMER1, LDHA, TIAM1, SETD2, ATXN1L, MYCN, MR1, CCNT2, NT5C3A,
PHC3, VEGFA, SEPHS2, C2CD5, HIRIP3, EFNB2, SIM1, ZBTB5, HNRNPA1, TMTC3, EN2, EVI5L, PLPBP, TGFBR2, OXNAD1, ATG14, RABGGTB, KLHL15, RB1CC1, HSPA1B, ALDH1A1, ZNF148, SPTLC1, NFE2L1, KDM5B,
ZBTB34, B3GNT2, TJP2, CASP3, MOAP1, SNCA, ZMAT3, MAP2K1, RIOK3, NUMB, SLC2A3, ZNF597, CPAP, NFE2L2, HDAC4, SLC7A6, MDM4, FANCL, SOCS3, DYRK3, SH3BP4, SNTB2, SERPINH1, CKAP5, GPR75-ASB3,
DGAT2L6, EPM2AIP1, VTI1B, NANOGP8, RBL1, JAG1, EMSY, GLRX3, SYNPO2, GINS1, AFTPH, CEP44, CDV3, DNAAF3, VPS13C, PMAIP1, PLPP4, OPA1, DNAJA1, SOCS2, FKBP1C, VCPKMT, SOCS4, DIPK1A, MEGF8,
GON4L, SSX9P, GNA13, SLC4A1AP, RP2, PHF19, ZFHX4, GSG1, NCAPG, CSGALNACT1, POLE4, COL4A2, BRCA1, DNAJC2, IL1A, WWTR1, BZW1, MSANTD4, SMAD1, RCC1, VAV2, NCKAP1, RPSA, C1QBP, ARMC12,
CDKN2B, GIGYF1, CD274, ULBP3, STRADB, TENT4B, RPS7, LHX1, VPS37D, COL3A1, MYLIP, RAMAC, SPAG1, NCSTN, INSIG1, ACTN1, GRAMD2B, TUSC3, RAB12, TGFB3, FAM193A, CDC25A, XPO7, TCF7L1, USP53,
MED11, SNX6, PPT1, PXYLP1, NFKB1, PTEN, ELOVL5, GRIK5, CPEB4, ZNF841, WDFY2, YWHAQ, SOX2, YRDC, SSRP1, SLC38A2, RNF167, NAA25, DNMT3B, RIN2, RASSF2, NOTCH4, CSDE1, MET, USP48,
XIAP, PDIA6, RPL9, CYP27B1, TMEM161B, CDC7, RPS4X, AP2A1, ITGA6, PLEKHO2, FGF2, AXIN2, RNF220, CDC42SE2, SNRNP27, EMP1, IPO5, VCF1, MBNL2, DSP, SUN1, BSPRY, CIAO2A, SOWAHC, IPO4,
FUBP1, DDAH1, EIF1, HSDL2, ARHGAP1, YOD1, BAG6, FRAT2, ZNF836, EZH2, RPL24, CTIF, ETFRF1, THAP7, ZDHHC16, ARCN1, RAD23B, ADGRG3, JAK1, UBE3C, GNG12, ITGB1, ALG2, PPIL1, PEX11A,
ZMYM4, DDX3X, RAD51C, RWDD2A, LCLAT1, PHLDA1, ACSL4, IFT74, CNN3, TRIM35, GYG1, TCFL5, METTL13, BECN1, MAP4, E2F3, RAN, CHPT1, ADORA3, ZNF449, OSBPL3, TCF4, ADPRHL1, NMT1, PDHX,
FAM8A1, TNPO1, MIS12, TGIF2, MRFAP1, LRRC8D, PPARGC1B, VPS33B, RCC1L, UBR3, ZFP28, ITPR1, RALA, PCDH10, PAWR, EPDR1, TDG, TMF1, SCAF4, KLF6, MYB, NELFCD, SCAMP5, XPOT, NSD2,
LOX, HMGCR, BCL2L11, PAXIP1, MFSD8, KMT5C, COL4A1, NR2C2, BDNF, RAB9B, JPT2, BCL11B, ZFP37, CDX2, MRPS35, NASP, SLC29A1, MMP2, L1CAM, ELK4, HGF, SHOC2, DYNLT3, DOCK3, GXYLT2,
TNFSF9, TNRC18, PTGS2, MCM6, COL10A1, PUS7, GAS2L3, TMEM237, NUP50, PNMA1, MRPL40, MCL1, LPCAT1, CABIN1, SPRTN, SMARCC1, RNF111, HDHD5, ZNF267, XTBD1, EFCAB14, TRAK1, FHIP1B, TM9SF3, SHC1,
DSC2, NOTCH1, HERC6, PDXK, SSX4B, PDGFRB, MCFD2, CDC23, MTMR3, EPS15, NUS1, TMED7, DHX37, GCC2, YAP1, DDX19B, WNK3, SEPTIN7, C1QTNF9, BCL11A, S100B, WNT2, DCTN5, PPP1R11, SLC4A2,
ATXN1, S100A1, SOCS6, LAMTOR4, MBD6, EPHA5, CAMSAP2, MTCL2, PWWP2A, ROCK2, MSL1, TSC22D1, EED, NANOGP1, CPEB3, GAREM2, TFG, UTP14C, PLEK2, KMT2E, RPS6KB1, FGB, CLDN1, TLE4, OTUD4,
MATCAP2, TP53, SFXN1, CDK6, RMDN3, ABCB1, AAAS, TWF1, SNX24, BCL2, COL5A2, AZIN1, WIF1, SHMT1, GOLGA1, COPZ1, SLC37A3, RPS2, CTSD, AFF4, COP1, PRAP1, SMAD3, SYNGR2, SCLY,
FAH, ITSN2, PTPRD, AXL, CEP63, PPP1R13B, CTDSPL, ULBP1, AKR1B15, ZEB1, PTP4A1, HNRNPDL, IDNK, PPP4R3B, TMEM45A, EP300, ZNRF3, EIF2A, STRAP, TACC1, CHMP2A, SESTD1, PGAP4, PEX12, TOMM5,
U2SURP, TMEM87A, OCRL, FCF1, CDK8, MMS19, YWHAH, G3BP2, CALD1, LAMP2, KLF4, CDK1, PGD, MAP3K14, GMFB, RLIM, IRF2BPL, ODC1, TBPL1, RBPJ, CDC37L1, RPRD1B, FRZB, CCDC83, HSPH1,
PMS1, ANKS1A, CYTH1, FKBP1B, DRAM1, KEAP1, H3C14, SLC25A32, SEC61A1, NAA15, DNMT1, H3C13, SIK1, PTAR1, CNOT7, SHANK3, TFRC, AKT1, SIDT2, USP31, SSX8P, NOTCH2, LNPK, DKK1, RNF34,
MAPK3, RPA1, SIAH1, UBQLN2, PER2, SNCG, RDH11, NUP58, TRAK2, ATM, NUFIP2, FYRD1, SEC31A, GANAB, H2AC7, OGT, ADAM10, PPP1R2B, JARID2, RALGDS, COL15A1, CAMSAP3, CHMP2B, ATG16L1, ARHGAP12,
LYPLAL1, PLPP3, THRAP3, RPL22, DLX5, RPL14, POLDIP3, TMEM100, SSX6P, LAPTM4A, SYNRG, WASHC5, NRBP1, TGFB2, BFAR, AMOT, VASN, RRM2, ADAM9, NNT, LBR, MAP3K7, RBM25, PTPRJ, COL7A1,
HNF4A, TUB, AGO1, SMARCA2, CBX3, BIRC8, DDX21, PPCS, MYO5A, PTPMT1, DDX52, DLC1, CDK17, MAP4K4, RNF168, MAZ, CBX1, GALNT1, REL, EZH1, RAP1BL, CCNL1, TKTL1, STAU1, ZNF846,
SP1, JDP2, SYPL1, CLCC1, TUBB, RASSF5, DICER1, S100A14, POLRMT, FOXC1, HEY1, UBXN4, SSX5, H2BC11, PRDM1, SON, CUL5, NIN, BAHD1, NRP1, RTN4, UTP25, STAG2, SNX16, MZT1,
DMD, DYNC1LI2, HNRNPF, SIRT1, NOL4L, NVL, ERLIN1, ANKRD13C, ABCC1, PSKH1, NFIA, TADA2B, PTPN13, EXT1, HSP90AA1, GPATCH8, TARBP2, MIER3, WDFY3, BTG2, RAB10, BRWD3, PSME4, HNRNPA1L3, PPP6R3,
CASK, ZFP36L2, SAMTOR, RPL36, TSEN15, RAB8B, BTF3, DTD1, TMED2, KCNN4, APEH, PEG10, SMARCA5, NCOA3, UST, PLS1, GDAP1, DECR1, KLHDC10, MRPL42, SEC61A2, HDAC6, BACE1, ANKRA2, STRIP1,
PALS1, NSF, MST1, KRAS, ZNRF1, LRRFIP2, MKLN1, SSX4, YTHDC1, RAB30, PPARA, MIGA1, NUCKS1, TSN, ESR1, DAGLB, CAND1, CMPK1, RS1, BTRC, ATG5, SYBU, BMP3, ALDH3B1, SLC9A6,
RPA2, FASN, PDE4D, SRSF1, PHKA1, IP6K3, EFNB1, RAB21, PSME3IP1, ATP13A3, SRSF7, RFK, CSF1R, KLHL42, CCDC88C, ANKIB1, UBE3A, LANCL1, TFB1M, UGP2, UBE4A, TRIM59, ULK1, KBTBD7, CBX4,
TCF7, UBE2Q2, MKX, TGFBR1, BCKDHA, CRABP2, MIB1, GAS1, SSX2, SLC9A1, SLC30A7, PLAG1, TMEM245, SLC25A24, FERMT2, MED13, ATP2B1, AASDHPPT, PON2, BAG4, TYMS, PHACTR2, HOXC8, BAZ1B, KPNA1,
PRIMPOL, RASEF, BCLAF1, RPS6KA3, NMT2, PPP2R5C, RUSF1, AHCYL1, FICD, CMAS, RAP2C, PODXL, SSX2B, BIRC3, BICD2, POU2AF1, PPP1R2P1, MRPL32, CDK4, PHOX2B, PHLPP2, IMPDH1, PNN, EXOC6, TRAP1,
TESPA1, MXD1, LRP8, WDR43, SSX2IP, COG2, RIDA, ASB3, GOLGA5, KLHL20, WNT3A, LBP, EPHA2, CAMTA1, TXN2, ATF2, PKP2, TRAM1, GAB1, ZFPM1, EMC6, SLC25A12, SSX1, RAC1, TMEM182,
FOS, RAET1G, CLOCK, ZAP70, GNAT1, RAP1B, TENT2, ENPP2, WDR37, NR3C1, LAMC2, CDH1, SPAM1, CDC42, FLOT2, MTDH, FGA, FZD6, CDC20, PAFAH1B1, MAP3K11, CCNE2, NFATC2IP, PRDX3, AGO4,
BUB1B, RIMS3, ABCF2-H2BK1, H1-3, SERBP1, GXYLT1, GNPDA1, MAP3K8, CD180, CDKN2A, PRKCA, RAET1L, SLC2A14, KIF11, CAPRIN2, PANK3, LAMB1, GLDN, AURKAIP1, ERBB2, COX7A2L, GATAD2B, FRS2, SMARCC2, HNRNPAB,
FBXO3, DCUN1D1, INO80D, H3C15, G2E3, C1QTNF9B, TET3, MALT1, KIAA0232, AKT3, FUCA1, LUC7L3

Set: PMC8600047-Table4.XLSX-miRNA Down metast-Subcategory
Study: PMC8600047
